PMC5342359-oncotarget-07-54515-s003.xls-raw Data With Kinase Match up-Uniprot Kinase Name
Homo sapiens, Enrichr library Rummagene signatures

Study: PMC5342359
Set type: gene sets mined from supplementary tables of open-access papers
Resource: https://rummagene.com/

Labelled up (397):
PGK1, IRAK2, NME2P1, PGK2, PBK, ULK3, ABL1, TSSK1B, PDXK, TYRO3, ALK, NPR1, TRIO, ATR, STK4, AMHR2, PRKDC, COQ8B, NTRK1, CDK20, RIPK2, SPEG, FGFR3, CDKL1, PHKG1,
ADCK5, NEK8, TTBK1, MAST2, ZAP70, SCYL3, MST1R, PAK3, BRSK1, LMTK1, NEK4, DCK, LMTK2, DDR1, MARK4, PKN3, MYO3B, MAPK1, DYRK2, MET, PTK6, EPHB4, ERN2, MAST1, IP6K3,
SMG1, PKN1, ADK, MELK, PDK3, EPHB3, CLK2, TAOK3, GRK6, CDK3, ILK, MOK, DMPK, PAK4, MAST3, WNK1, CDK12, NME7, STK11, FYN, BTK, PRKX, AURKA, TRIB3, ATM,
IRAK4, ROCK1, SIK2, CDK19, MAST4, PLK3, PAK6, SCYL2, MYLK, TRPM7, KIT, BLK, HK1, CDKL5, MINK1, CDK5, GRK5, WHR1, MYLK3, NEK1, STK35, JAK3, RIPK3, OBSCN, CDK4,
CHEK2, MOS, RET, PTK2, ROCK2, DDR2, LRRK1, WNK4, NME1-NME2, STK33, GSK3B, CDK10, NEK2, DCLK1, SIK1, TESK2, ERBB4, CHKB, MARK2, CHKA, CDKL3, JAK2, MYLK4, CLK1, PTK2B,
CDK17, NEK7, TAOK2, BUB1B-PAK6, CDK9, NPR2, EPHB2, CDK7, ITGAM, PLK5, CDKL2, MAPK3, TNIK, FGFR2, CDK8, LIMK1, TRPM6, PAN3, RAF1, BUB1B, STK25, EPHA7, CDK1, VRK2, COQ8A,
IP6K2, FGR, PDK1, TSSK1A, BRD2, VRK3, ITGAL, PLK4, AGK, ERBB3, KHK, NIM1K, CDKL4, RIOK2, SRPK3, TXK, AXL, CHUK, RIPK1, IRAK1, TRIM24, VRK1, TBK1, TP53RK, NEK10,
ERN1, LIMK2, IRAK3, EPHA4, GUCY2C, ACVR1, BUB1, GSK3A, PAK5, LCK, CDK18, ULK2, CLK3, TEK, RIPK4, MAP3K20, PEAK1, TSSK3, TLK1, CAMKV, EPHB6, CSK, NRBP1, STK36, LTK,
CILK1, PDPK2P, ROS1, TAOK1, PDK4, NLK, MLKL, ROR2, FGFR4, MKNK2, SRPK2, CDC7, NRBP2, EPHA8, JAK1, PIM2, IKBKE, FER, PDK2, NME1, DAPK3, TYK2, FCSK, DGKQ, ITK,
BRSK2, STK24, CLK4, ADCK2, PIM3, CDC42BPA, ERBB2, MYLK2, PPIP5K1, LMTK3, NTRK2, PAK2, GALK1, DYRK4, IP6K1, STK26, MARK3, ALPK1, MERTK, MATK, TLK2, CDK16, PI4KA, EPHA1, KALRN,
PAK1, CDK13, ALPK3, WNK3, DCLK2, BMPR2, ROR1, TNK2, CDK14, SGK3, AKT1, ADCK1, WEE1, HIPK4, CDC42BPB, MARK1, NEK5, MAK, PKN2, STK39, OXSR1, PKDCC, CDK6, NEK3, NUAK1,
NUAK2, HK2, INSRR, BMP2K, SLK, DAPK2, LATS1, GUCY2D, NME2, CDC42BPG, HCK, EPHA2, BRD3, NEK6, SBK1, TSSK6, RYK, DYRK3, TIE1, GRK4, AAK1, CSF1R, MTOR, IKBKB, RIOK1,
IGF1R, TTK, HIPK2, FGFR1, SGK2, HIPK3, FLT3, PXK, DAPK1, HUNK, EPHA6, FN3K, PDPK1, IPMK, BRD4, KSR2, BRAF, EPHB1, EPHA5, NTRK3, LRRK2, WNK2, TRIB1, HIPK1, TRIM28,
PASK, EGFR, MUSK, TRIB2, TBCK, MKNK1, TESK1, SRC, SGK1, CHEK1, AURKC, ALPK2, SBK2, AKT2, HYKK, ABL2, STK16, SRPK1, CDK15, C8orf44-SGK3, ANKK1, LYN, TEC, MYO3A, STYK1,
SRMS, TSSK2, PLK1, TNK1, STK10, PHKG2, PINK1, STK3, AURKB, FRK, ARAF, PTK7, NRK, DCLK3, UHMK1, AKT3, ULK1, KSR1, MASTL, INSR, CDK2, GUCY2F, SLC12A7, STK40, ULK4,
FASTK, RIOK3, SIK3, FES, PPIP5K2, GAK, SNRK, NEK11, PRKY, PIM1, EPHA3, BMX, WEE2, PLK2, TEX14, STK31, NEK9, TTBK2, SCYL1, STK38, LATS2, TSSK4
